Organism: Caenorhabditis elegans
Source: WormEnrichr library Coexpression Predicted GO Biological Process 2018
Set type: genes predicted for the term from their co-expression with genes already linked to it

Genes (186):
cyp-34A9, ftn-2, sulp-8, end-1, lonp-2, daf-3, sgk-1, swt-6, gob-1, rhi-1, decr-1.1, gpdh-2, cup-16, ech-8, F10D7.3, ver-3, C14B9.2, sli-1, nas-5, prx-12, ctl-1, wts-1, tag-196, hch-1, kmo-1,
asm-1, sdz-27, F59B2.3, F25E2.3, asns-2, prx-6, sma-4, cysl-1, hacl-1, nhr-69, ets-8, pyr-1, nsy-1, prx-5, sulp-4, lgmn-1, nrf-5, paf-2, crp-1, nob-1, prk-2, acox-1.6, dhp-1, daf-22, cysl-2,
nipi-3, cyp-35A5, K05B2.4, crn-6, T03F6.3, C33G3.4, R11F4.1, dao-3, dhs-28, elt-7, cpt-6, Y87G2A.2, upb-1, gst-42, Y82E9BR.14, mocs-1, col-78, prx-11, snx-17, F41E7.2, pgph-2, vhp-1, gbh-1, lgc-1, pmk-3,
F22F7.2, epg-7, glo-1, acox-1.1, hgo-1, F21G4.1, dpyd-1, nhr-8, pha-4, hpd-1, F22B8.7, R07B7.10, srdf-2.2, srp-8, gba-3, add-2, cth-1, maoc-1, ZK550.6, acl-12, nhr-28, ttm-2, afmd-2, pbo-4, atg-2,
hadb-1, cyp-33C7, F11F1.1, clp-4, R04B3.2, ceh-89, C17C3.3, F07A11.5, prx-10, acdh-10, cpt-2, maa-1, D2021.4, gem-4, Y32F6A.5, ZC190.4, acox-3, W03F9.4, cdf-2, ttm-5, ech-4, atg-4.1, ldb-1, cst-1, mgrn-1,
nuaf-3, F13H8.11, R08F11.1, R07B7.8, C17C3.1, F18H3.4, sek-1, twk-25, dve-1, dcar-1, Y105E8B.9, prx-13, K02E7.10, cyp-35B1, cln-3.3, acdh-7, ftn-1, gbh-2, zipt-2.1, kynu-1, tmem-135, lgg-1, ctl-2, nekl-2, fbp-1,
zmp-2, npr-5, vglu-3, ppt-1, gpx-1, F22F7.7, fat-3, amph-1, sor-3, Y105C5B.8, mecr-2, gpa-9, cyp-35D1, elo-9, D1053.2, skat-1, mtp-18, dif-1, gana-1, lys-7, dnj-7, C18B2.4, glo-3, cit-1.2, prx-1,
ugt-23, pgph-3, F42F12.4, mdt-15, pgp-10, lec-8, nlp-31, psa-3, F59F5.3, C31H2.4, aco-1

Set: protein import into peroxisome matrix (GO:0016558)
